# hsa-miR-450b-5p

Organism: Homo sapiens
Source: DIANA-TarBase v9

Targets supported by Chimeric fragments (1):
AURKA

Targets supported by Chimeric fragments, HITS-CLIP (1):
TMEM185B

Targets supported by HITS-CLIP (685):
RCOR1 FBXW4 KAT2B PLK4 SEPTIN2 MAP3K13 PDE3A PDS5A CMAS ALB HEATR6 HSDL2 ENSG00000250644 POGLUT3 RAPGEF4 MTSS1 NDUFB5 NDFIP1 TAX1BP1 CAMLG SMURF2 HMGN4 UBR5 JADE2 TXN
PRRC2B ANTXR1 ATP6AP2 TRIM66 GTF2F2 LSM14A RB1CC1 CXXC5 SCFD1 BAP1 TRIO RFC3 NCBP2 HS6ST2 SEMA3C PCM1 LPGAT1 DPY19L3 DMTF1 BRWD1 STX5 WDR43 HTD2 LOC128706666 TMEM178B
WIPF2 ACADSB NAA50 DOCK10 BAMBI ASXL1 TACC1 SUCO SPTLC3 EDIL3 TTBK2 GNPTAB GPRASP3 KIFAP3 AFTPH PTP4A2 SMC2 SEC24B LAMC1 VPS13C TBL1XR1 SLC26A2 HMGA2 CNOT6L RETREG1
TTLL11 ZFAND5 ATXN3 SRP19 RFX3 URI1 DGCR8 AMPH UQCRFS1 PTPN3 ARAP2 VPS36 DENND4C BTAF1 ESR1 MAP4K4 SORBS2 SCAMP1 IREB2 HIF1A CPS1 MFN1 RFX7 SUSD6 DHX38
ZYG11B IARS2 PPFIA1 PNRC1 UBN2 RAB11FIP4 KDM6A NNT UNK RBM6 PTPN5 SEC16A KCTD3 CYYR1 VPS26A IRF2BPL XPO6 ING3 EPC2 UBASH3B VPS37A PLOD2 LZTFL1 FKBP3 SLC25A3
DIMT1 MID2 ASAP1 RAB22A GLS ZFAND3 REV1 FSTL4 XIAP CRIM1 MEMO1 SCAF11 PTK2 KNTC1 MRTFB ENSG00000268400 DNM3 CCT8 TRIM59-IFT80 USP1 SPIRE1 ACSF2 ITPRIPL2 GAB1 NCOA7
MIER3 FOXP1 UFL1 RPS23 UBR1 RPLP1 PACS1 PPP2R5E PRPS2 LONRF1 NAA60 DENND5B INPP4B MIER1 BCL6 MBLAC2 DGKA FEM1B MYPN ATP8B1 PRRC1 RP2 CINP TSTD2 CHD1L
SLBP ANKIB1 MAN2A1 SDC2 IFRD1 ROCK2 CUL3 FAM8A1 VIM HNRNPA2B1 DNAJC13 LEMD3 CMTR1 MSH6 TUBD1 LUC7L3 BIRC6 XPOT MADD CCDC88A PPIL4 RALGAPB LMNB1 NTRK3 HECTD1
ARID4B CORO1C EIF2A CD36 TBK1 LDLR ADAMTS1 C15orf40 SP1 HDGFL3 SLC71A2 CHD6 NCKAP1 CNST GLRB CAMK2N1 CCDC82 TTN MAP2K4 CERS6 DCUN1D3 GMPS CDH4 GTF2A1 NR4A3
CENPL SEZ6L ENSG00000288674 LRRC8B SMC3 COL1A2 CLPX DHX36 DHX29 DDHD1 RBBP7 FAM107B FAT4 TRPC4AP SOS2 DHX9 FBXL4 PRKCA CSE1L UBFD1 ETFDH FLRT2 GPHN SP2 TTC8
MISP3 AAK1 ZNF770 ARMC8 COQ8A TOP2B WNT5A ADAM9 PRPF38B SOD2 MMUT SRSF1 AFDN BICC1 CSRNP3 NRP2 TRHDE IQGAP1 STAT1 NR2F2 STXBP2 PDCD6 PPP1CB NCOR1 ASMTL
FOCAD INTS9 ARMCX5-GPRASP2 SHOC1 GSPT1 PLEKHF2 VKORC1L1 FOXC1 ZC3H11A PBX3 CSNK1A1 GSK3B NELL1 TENM2 WAC SS18L1 PTPRO SAMHD1 PITPNB CBX5 AFF2 PIKFYVE MATN2 NECAP2 ATRX
M6PR LIPA RRAGC ZRANB1 BNC1 LCLAT1 NUP133 SEC22A FAM168A SOS1 CALCRL ZNF329 GRK3 CADM2 TSPAN5 ZBTB4 VBP1 RPL7L1 GTF2H1 RPL36A-HNRNPH2 ANKRD13A AGO3 PPL AKAP9 COL12A1
NUP85 TUT4 OGFRL1 PSD3 TENT5C GSN CPOX PAICS OTULIN BUD31 DEK CPSF6 CCNJ MYT1L C2CD2 DENND6A BCOR B4GALT5 BTG3 MAP1B LMTK2 GLUD1 ZFP91 ARHGEF33 NECAB1
FBN1 CDC37L1 ENSG00000285526 TMEM178A SLC25A13 MYOF ARPC3 CADM4 CPD CLIP4 DST UBR7 SLC25A24 PAN2 EPS15 IDH1 IFT88 ANKRD34B DCTN4 TRIM23 MRPL27 SNX13 DDX10 PCDH18 DSCAM
CRYZ YTHDF2 TTL TLCD4-RWDD3 KLHL5 LNPEP SMAP1 CAPN7 DUSP7 RAB1B SLC35A2 LARP4 NSD1 HGF RABGAP1 TJP1 DGLUCY NPTN WEE1 EVC RELCH SPDL1 DCN LHX6 SYNE1
PKP2 ALDH6A1 KMT2A IL1R1 CHSY1 ENSG00000286001 COPG2 GNPAT PGK1 CPSF3 SDAD1 ARK2C RAP1A SLK FXN ATP2B1 ZFC3H1 SERP1 MAPK6 ATG3 SMC4 EIF5B ZFP91-CNTF SIX4 PPP4R3B
TLCD4 ALCAM PLEKHA8 MED12 WASF1 WASL TLN2 MAPK8 PLXDC2 ZC2HC1A SLC2A13 SLITRK4 SLC40A1 BCL10 RNF144B CHD3 RAB11B CTSD ARHGAP5 SDHB TRPM7 SPRY2 ZFAND6 TAS2R50 MON2
DERL2 RAI1 ARL6 UTP15 RABGAP1L SPG11 PIK3CB UNC50 PHIP ORC5 UBE2E2 GNA13 DIP2C TCF12 NRCAM OXNAD1 PARP4 SCHIP1 PDHA1 POLDIP3 KIF21A SLC25A6 THRB EPB41L1 EIF3J
DTX4 AHCYL2 TEX14 SLC4A7 AP3M1 FASTKD1 MPHOSPH10 FBXL17 PLEKHA3 PRICKLE2 RRAGA CACNA2D1 IGF2R CAB39 MEF2C EZH2 PPP3CB SLC12A2 URB2 GPR135 LRP1B ZC3H13 TRRAP COG5 APOB
USP38 CNDP1 MID1 HASPIN ABAT MYCBP2 PRPF4 KTN1 GOLGA5 PHF13 ENSG00000255330 POLE4 FBXW7 MAPK9 FGD4 THBS1 YME1L1 ENSG00000267699 SEH1L EEA1 TWF1 MTCL3 ARF4 ROBO1 SECISBP2L
ENSG00000285839 RBMS2 MYO5B RAP2A REPS2 RAPGEF2 BRD4 ZNF780B BRD7 CLCN6 CNOT7 MARCHF6 TRIM25 MCM3 EDNRB CDYL2 PABIR2 FBXO34 PPME1 ARPP19 KPNA3 RAB28 FBH1 PSMA3 WDR89
SLC25A37 YTHDC2 CEP295 RNF146 RANBP9 ILK ZMYM1 CNTN1 LPCAT2 GNAQ CD164 ARL8B NOVA1 COPS3 STK4 PURB CLINT1 FAR1 HERC2 CAMTA1 BCAS3 GOLPH3 NFYB CEP135 VPS26B
SREBF1 CCDC18 RAP2C ANGPT2 MAN1A2 CENPO CPSF4 DYNC2LI1 HACD2 FRMD4A BRAF EMP1 POU2F1 RPLP0 GPR137B IFT20 COPS2 NUP153 JAKMIP2 TAF13 TXNDC12 BAG6 ARFGEF2 DGKB RNF115
CCSER2 MAP2 KDM2B SMIM15 CAPRIN1 ELAVL3 PITPNM2 DENND4A TRIM59 MACROH2A1 FXYD3 PPP2R5A GNA12 ZC3H8 FBXO3 RBM39 EFTUD2 AURKAIP1 PDLIM5 ACO1 STRBP ANKRD17 PI4KA SLC30A7 TAOK1
ARHGAP32 MBNL1 DCUN1D5 HNRNPH2 RNF138 WASHC4 E2F3 INSIG1 ADGRG6 TRIM22 SENP1 ENSG00000289517 LIN9 TOMM70 SNTA1 ETF1 GDA JUP ZNF384 NR2C1 IFIH1 XPO5 MTMR9 VPS50 MATR3
RSF1 PTP4A1 MIMS2 ATG2B ESYT1 IQCJ-SCHIP1 MED28 TIMP3 ABCA1 TBR1 RALGPS2 OTUD1 FUBP3 TTC21B USP37 ERBIN RPP14 COIL TRAPPC11 USP48 RARG ASCC3 RAB6A TAOK3 CRY1
AUTS2 VRK2 RTF1 STEAP3 ACP1 PSAP MFF ECT2 BMPR2 NBEA

Targets supported by HITS-CLIP, PAR-CLIP (183):
TMOD3, CDC5L, PABPC1, SND1, SMAD4, LRP12, MRPL44, ALAS1, ZFHX3, ATP5F1A, NCOA2, RC3H2, ANKRD52, DPH3, FAM91A1, DMD, FUBP1, CHD8, KMT2D, MTMR3, RAB8B, PRDM4, ARHGAP35, IRS1, KIF11,
EIF5, PURA, TLN1, PSMD6, OGA, ADD1, KCNQ2, CFAP97, KDM5B, ZNF367, ANKLE2, FAM120A, MYBL1, ARL8A, SF3B1, SPOPL, PCNX1, DTYMK, SAV1, SMIM14, RANBP2, ZNFX1, SREK1, HAPSTR1, PPP1CC,
IRS2, SPATA2, KIF20B, PPP1R12A, EIF4G2, GPATCH8, RPS6, REV3L, PDE7A, SEPTIN11, DYRK1A, UGP2, PRKDC, NIPBL, TNRC6C, CAPN2, MACF1, HSPD1, FBRS, SLC35F5, AFF4, MAP3K2, BPTF, CWC15, MED13L,
NDUFS1, HTT, UBE2K, HIPK1, HNRNPR, STK24, ARPC5, CALM1, MKI67, DCAF13, MTF2, DYNC1H1, HMGCS1, LOC128125822, ARHGEF12, VCPIP1, MAPRE1, XPO4, MYH10, FAT1, ATXN10, CHMP2B, TXLNG, HNRNPF, CLTC,
DDX5, SPEN, DCUN1D1, RREB1, TOP1, PSMG2, CENPF, ZMYM2, DKK1, TCP1, ANLN, EIF2S2, EFR3A, LCOR, SLC5A3, GGNBP2, MAT2B, UHMK1, BRD1, PSPC1, MYO5A, MET, ZBED6, SP3, SYNCRIP,
ITPRID2, TCF7L2, NR3C1, FASTKD5, TBC1D9, SLC38A2, FNDC3B, EXTL3, SLC38A1, FZD6, PSME4, GLCCI1, NFAT5, PRPS1, FHIP1B, ANKRD50, AGAP1, CARNMT1, COPB1, APPBP2, TET3, CCNB1, UBE3A, RIF1, TNPO1,
ZNF646, NFE2L2, FOXN2, CDR2, CUL4A, ASNSD1, SECISBP2, UGCG, USP9X, TRIM33, CTNNB1, SRI, EIF3A, KIF1B, PPP1R9B, HMGB2, IFFO2, LRP6, CEP350, ZFHX4, BLTP2, PPP3CA, KIAA1217, CPEB4, SYNE2,
IPO5, GLG1, KMT5B, PUM1, PRRC2C, PAFAH1B1, SUV39H2, ARHGAP29

Targets supported by HITS-CLIP, PAR-CLIP, qCLASH (2):
- WDR1 (WD repeat domain 1)
- SKI (SKI proto-oncogene)

Targets supported by PAR-CLIP (950):
RSBN1, CLIC4, MAP2K7, NKRF, FOXN3, PALLD, CHAF1A, RBM3, CDC34, MCM7, WDR3, ZNF280C, CNOT6, CHD7, SESN3, SMG5, PSMD14, MTSS2, ITGA2, PNN, RBM12, PPCS, TUBGCP4, AMMECR1L, TAF4,
FEZ2, PGM1, NFKBIA, UBE2V2, UTP3, KRT19, CLOCK, LAMB3, ZNF281, USP5, MOB1A, ZNF639, SLC7A1, PRRC2A, USP22, CRKL, BCL7A, RUNX1, IGF2BP2, PPP5C, TSLIG3A, PRDM2, USP54, HSPH1, CHERP,
IFI35, RPAP3, UPF1, MAPKBP1, DNMBP, PTPRF, ELF2, ACLY, MTOR, ATF7IP, INTS1, B4GALT1, ZIC2, ANKFY1, MCM2, PDZD8, UVRAG, HNRNPDL, GOSR1, KDM6B, TLCD3A, SFPQ, DSP, SAP18, ATXN1L,
AKAP8L, ARRDC4, SMARCE1, EFL1, WDR76, MZT1, BLTP3A, GON4L, ANXA7, NUP37, KLC1, MTPN, MAMDC2, KIAA0232, ENSA, ADNP, CLDND1, DSC3, PPP3R1, TEF, SLC44A2, ODC1, ULK1, RASSF3, DENND2A,
PTPN4, LIMS1, NAA15, LIMA1, CDKN2AIP, TFRC, CPT2, KCMF1, HECA, ZYX, MSL2, NUCLEOLIN, DNM1L, ADNP2, CLTB, CTBP1, GTF3C1, PCGF2, ZNF430, OGT, ROCK1, PPM1G, MTCH1, NEK2, ADGRE2,
KANSL1, EIF6, G3BP2, HUWE1, RNF114, SRSF11, TPR, ZBED4, ZNF43, FAM217B, GART, WDR36, HP1BP3, CERS2, STIP1, MBD2, TLE3, NHLRC3, ANAPC11, CLPTM1, PPP6R1, CHMP3, TMED10, GRB2, IMPDH1,
BRD2, MYDGF, MEF2D, KLHL36, MAP4, PRPSAP1, METTL16, BCR, EED, CITED2, HMGXB4, CNBP, STAT2, SPICE1, HJURP, ARNT, SACS, EIF4E2, CHAMP1, PLPP1, ARID2, AUH, ZNF85, BIRC2, SIN3A,
WDR13, AKIRIN2, CLIC5, NEURL4, RPS21, USP31, CCR5, CRYBG1, GCN1, FBXO28, UNC119B, KBTBD4, SBF1, STAU1, MIDN, NOCT, IKZF5, FTSJ3, TMCC1, PHLDB1, FIBP, IRAG2, ZIC5, RPL38, YWHAG,
ERRFI1, RPS24, SGMS1, NRDE2, SPRY4, HUS1, INPP5K, PPP2R2A, SRSF3, TMEM94, SULF2, DICER1, RPL19, HSP90B1, PSMB1, CLTA, PAPSS1, RAB21, C1QBP, WWP1, UBE2D1, TWNK, TCF4, PFDN5, CPSF7,
NTMT1, CSPP1, MYO1D, BAG3, ZNF30, CCNG1, GAS6, NUDT21, ZCCHC24, GALK2, MRPL15, AZIN1, RRS1, PRPF19, PARD6B, CDC42EP3, MOV10, CMTM4, ZNF689, MARF1, RXRB, SET, COX5B, RUBCN, SZT2,
FOSL1, HLA-DMA, CAV2, NOL7, CIC, TIPIN, RBFOX2, DDX23, MTAP, ENSG00000257390, DDX46, LRPPRC, TIPRL, RNF40, AFAP1, CHIC1, USP6NL, ACTR1A, OCLN, ITGB4, NSRP1, COL9A1, PREPL, CBX2, LUC7L2,
TRIM5, CALM2, PA2G4, SSRP1, HSPA4, NMT1, FTH1, YPEL3, GNAS, RNF20, ZW10, KAT6A, BAZ2B, IGFBP5, GPT2, IL1RAP, CLCN3, FNBP1, PEA15, MCFD2, HNRNPAB, COQ8B, SMG8, SARS1, CAPN15,
KPNA2, NUMA1, NPLOC4, IVNS1ABP, PPP1R13L, FASN, CWC22, RPL30, WDR33, MMGT1, CYP51A1, RPRD2, KIF2C, GLUL, CSNK2A3, SEC24A, TKT, EIF4EBP1, QKI, FAABTP, PUS7, SLC39A1, RHBDF2, MINAR1, EEF1G,
CDC7, DNAJB6, BACH1, HSPA4L, ABRACL, LRRC8C, DAXX, SYNRG, S100A6, CMC4, PRR5-ARHGAP8, UBN1, ARHGAP18, ADAT2, VMP1, DSEL, RRAGD, NGFR, KIF21B, NRARP, PSMB6, UBE2O, DBN1, BAIAP2L1, CD44,
VPS4A, IGSF3, DYNC1LI2, ETNK1, TSPAN14, SSH2, CAP1, RAB11FIP1, PDIA6, GULP1, ZC3H4, MFN2, PLCD3, TPX2, MDH2, MICOS10, ABHD13, PRICKLE1, MEPCE, ZFR, PRSS23, ARL2BP, RBM33, CCT4, ERGIC3,
CDK6, SUCLA2, AKAP11, ATP1A1, MED15, SMAD5, ZBTB18, HNRNPH1, PTTG1, NABP2, NELFE, HCFC2, SSNA1, RFK, ISYNA1, PNP, RAB11FIP2, BRPF3, ANKRD11, ADGRA3, HIPK3, METTL3, DDX24, GATAD2A, MAN1A1,
DNAJA1, LRRC61, ZNF629, SLC25A28, ARGLU1, ZC3H12C, ZBTB34, USP7, CCSAP, INSR, TET2, ZC3H6, VPS35, RFWD3, E2F2, COPB2, RPL3, JAG2, ARCN1, CEP97, PITPNA, CREBRF, AP1G1, HDAC9, PALM2AKAP2,
SMC1A, NDUFS2, ICE1, ACTB, LDHB, LHFPL2, PYGL, RPL5, MCM5, MCM10, SGK1, MRPL42, SEPTIN9, DUSP14, NR1D2, YWHAE, VDAC1, MCM4, TGFBR1, LIN54, MTX3, MRPS34, MKNK2, MANF, ZNF567,
ZNF410, ZNF506, AMOTL2, MTBP, SH3BGRL3, VCP, PHF3, ENSG00000260836, MDN1, TRIM71, MOB3A, PRPF3, IFITM2, ANKRD13C, RBM12B, LMNA, CFAP298, PPP1R15A, CHD4, SPART, ABHD15, AP2B1, BRMS1L, RAE1, FYTTD1,
BRIX1, NUDT3, FLNB, ELF1, WSB1, WDR45B, HDAC7, TMEM63B, NR6A1, NME7, SRGAP2, GBF1, BUB3, NCOA4, YLPM1, BCCIP, NSD3, SEC24D, RAD21, FLNA, KLHL28, ADAR, ATP5MC2, SLC35E1, H3-3B,
VASP, CKAP2, ZBTB10, PSMD12, ARHGDIA, SACM1L, NDUFB10, AHSA1, CPE, NPAT, KBTBD2, RAB23, RABL6, HIVEP1, MED12L, ZNF644, NSD2, GPRIN3, TPM2, ITPR3, TOB2, ULK2, HGS, VANGL1, FAM76B,
ZNF622, ZNF830, ECE1, TNRC6A, SLC25A44, MYO18A, ACTG1, NUP43, IPPK, ELK3, RAB18, BOD1L1, HSPA13, PACRGL, DHX15, RTEL1, DNAJA2, BBS10, IFNGR2, SIK2, GDF15, CEP152, HOXA9, NUTF2, AGO2,
DSE, BPIFA2, PPP1R9A, TMEM59, ZNF543, COLGALT1, NCAPD2, RSRC2, YWHAZ, TOMM22, SLC2A1, SMG1, SWAP70, NHSL3, ASTE1, SELENOS, TRMT2A, NKD1, SLTM, CCNT2, SETX, RPS6KB1, CMTM7, TRIP12, CYCS,
BYSL, MRI1, SPIN3, UQCRB, ABCF2, SRRM2, ATG4C, RBM4, SLC9A1, GNPDA2, MALT1, CASP3, SIRAL2, AHRR, ANK2, SON, NFE2L1, PER1, HS3ST3B1, GPD2, CBLL1, C11orf68, SNRNP200, ADH5, KMT2E,
ASXL2, TGFBR2, ITGA5, ACBD3, TNKS, VAPA, PTPRS, PDK4, INF2, MDM2, SEC61A1, ZBTB20, ZNF616, PRRG1, UBR4, NFIC, AP1B1, KHSRP, COMMD2, UBL3, SKIC3, UQCR11, RBMXL1, PRPF8, SART1,
RIN3, RNH1, SRPRA, G3BP1, PTPRU, ATL1, SERTAD2, RAP2B, TXNRD1, COX15, RMC1, PDIA4, ESS2, ITGB1, RPL28, RAB10, PHF6, RRP15, GOLGB1, ARMC1, PSMC5, TNFRSF10D, MFAP1, SOX12, PRC1,
NEDD1, DHCR24, PLEC, POPDC3, ARID1A, AHNAK, DNAJC6, ZNF142, LSM6, RPS9, H3-5, MFAP3L, DNAJA3, ZNF100, THAP1, SF1, CEP76, FAM53C, PIK3C3, CPEB2, DNAJC14, MGA, RBM24, ZNF230, ZKSCAN1,
CDK1, DIS3L2, H1-2, TAF9, BAHD1, HSP90AA1, YES1, HIVEP3, TAF5L, CRBN, SAMSN1, CAPZA2, TTC39C, IPMK, PSMC3, RTN4RL2, PKM, RBPJ, TULP4, NET1, ABL1, MCM6, TRIQK, PTPN14, GADD45A,
APP, RBM23, MCL1, TRIM8, ZFP1, BRF2, ZFP36L1, CDCA7L, GNL2, SEPHS2, ADAM11, CYB5R1, SSU72, TMEM33, KDM2A, TNRC6B, UTP4, SGPP1, EI24, YJU2, MORF4L2, ALKBH5, TIGAR, MTHFD2, TNFRSF21,
CREBBP, MTERF1, LRIF1, EPRS1, ATP6V0B, CALCOCO2, FLII, ATF3, NUCKS1, UBE2A, VLDLR, FER, PAPOLA, SIRT1, LENG8, KPNB1, DDX47, HSPB8, SAFB, TBC1D32, CD2BP2, ARFGAP2, LUC7L, EHMT1, RAPH1,
RACK1, RTCA, PLS3, PEAK1, LARS1, HNRNPH3, PPP1R12C, ZNF292, TNRC18, RCOR3, CASP8AP2, DUSP5, SETD2, ZNRF2, PRKCZ, TERF2IP, NCBP3, CNOT8, PPP2CA, AACS, ESRP1, BRK1, BCL11A, USP46, FBRSL1,
PSMA7, ADGRG1, FGGY, CCDC117, FNBP4, AKAP12, GAN, TRIB3, ABCE1, HDAC6, SLC25A30, HMMR, PCSK5, LRRC8A, HMGB1, SPTBN1, ALDH1A3, RPA1, RO60, MESD, GATAD2B, RPF2, HDAC2, RAD23B, RBM27,
TCF7L1, AP3D1, ADD3, SDHC, NAMPT, KAT7, MYH9, XRCC6, PHLDB2, DNAJC1, GCC1, CD200R1, DDB1, RBM15, TMEM50B, STK35, CCT3, MRPL22, ZZEF1, APLP2, EXOSC3, CAV1, GNAI3, NRAS, RBM25,
RIMOC1, MPZL1, AATF, LETM1, RTCB, PRMT6, HSDL1, ZBTB41, PIEZO1, TBC1D14, RNF10, MFAP3, UBE2L3, AGPAT5, TRPV1, UBC, UBAP2L, XPO1, CTNNA1, ZCCHC14, RAB3GAP2, MBD1, HEBP1, RAD54L2, LTBR,
SOCS7, HELZ, PRDM1, MLF1, DDI2, SQSTM1, DHX8, CCDC88C, DHX30, ZNF714, C5orf24, AEN, CALR, HSF5, PAF1, FRS2, PDCD11, ENSG00000282988, SHANK3, ELOA, CHMP4B, HIPK2, ASNS, SLC25A25, PDIA3,
RBMX, PDIK1L, SPINDOC, MSX1, NUSAP1, EMC2, VPS13A, PDAP1, DUS1L, REEP4, SPAG9, JAG1, ARID5B, NR2C2, EPHA2, H1-0, CEBPB, CAPZA1, CARHSP1, H2BC5, MRFAP1L1, ELAVL1, EMC4, TMEM205, CCND3,
MLLT1, FAF2, WSB2, CCNT1, ATP6V1E1, KITLG, FOXJ3, MTPAP, MICAL2, ZMYM4, NONO, TM9SF3, ATXN7L3, PACSIN2, RBL2, STAT3, SLC7A5, ANKHD1-EIF4EBP3, CHMP7, NUFIP2, PBDC1, ZC3HAV1, TERF2, MDH1, TRA2B,
NUP58, CREBZF, ZNF518A, NFKB1, EMC9, DDX3X, FBXO33, SDC4, ZFX, CBX1, SCRIB, CHD9, PSTPIP2, ILF3, ENO1, DHX40, PFKP, RTKN2, NDUFA6, TOR1B, MICAL3, DCAF7, B3GALNT2, OSBP, IPO7

Targets supported by qCLASH (3):
- ATP5MC3 (ATP synthase membrane subunit c locus 3)
- HSPA8 (heat shock protein family A (Hsp70) member 8)
- PPP1R8 (protein phosphatase 1 regulatory subunit 8)
